microRNA set: mir-6862
Organism: Homo sapiens
Source: miEAA, miRBase Family precursor

microRNAs (2):
- hsa-mir-6862-2
- hsa-mir-6862-1
